Organism: Homo sapiens
Source: ChEA3 tissue library, upper GI
Content: genes co-expressed with the factor in samples of this tissue

Co-expressed genes (300):
H2BC10, CSNK1A1, SLCO4A1, RNF103, ARAP2, DYNC1H1, DES, AKAP13, RP11-488L18.4, ARHGEF25, IL6ST, MYL9, OGFRL1, NUMA1, ZFAT, TAOK1, LMO7, KIF1C, RPL23AP42, BCR, NAV2, ACTG1P3, AMOTL1, LMOD1, EHBP1,
RAB27B, CTC-471F3.5, FMO2, RYR1, FBXW10B, PDXDC1, MAPKBP1, ZNF410, SYNM, ATL3, ACTG1P10, ITPR2, ARK2N, TPM1, STON1-GTF2A1L, HMCN2, BDKRB2, ME1, CSPG4, YAP1, BEND3P3, GS1-114I9.3, DIO2, TBC1D3B, FHL1,
SUMO2P8, CPEB2, PRICKLE2, GABRP, ZSWIM8, MUC22, H2BC13, H3C15, H3C14, TBC1D14, KRT8P46, ZRANB1, LRRC37A4P, HAPSTR1, PARP4, INPP5A, NUTM2A, IGKV2D-28, ZFY, OPLAH, CYP4F29P, C1QTNF3-AMACR, CSPG4P11, VWF, NUTM2B,
ALDH3B2, MALL, ANKRD18EP, AF131215.1, AC068279.3, HMGN4, LTBP2, FCGR2B, TPRG1, RSU1P3, UHRF2P1, AP000925.2, PDPK2P, OS9, KIAA0040, KRT18P7, LGALS9B, VPS13D, SUN2, ANXA8L1, CLIC4, KRT18P57, SMG1P6, WDR81, SMG1,
PCED1B, NOS2, RIC1, PLIN4, IDO1, ITGAV, LINC00328-2P, POLDIP2, LRRC37A15P, PINK1, OR2C3, KIF13B, KRT18P34, BP-21264C1.1, NT5C1B, CYP19A1, SIGLEC6, GPR78, RP11-275F13.3, RP11-419C5.2, GAPDHS, C6orf47, RP11-274B21.2, PRR13P1, RP11-250H24.2,
AHNAK, CD99P1, NDRG2, H3C11, LY6D, GALNT2, AC092835.2, RP11-1280N14.3, CTC-250P20.2, C4A, HUWE1, CICP14, NDUFAF4P3, SMG1P1, MICAL2, ZNF839P1, KRT18P60, ILK, RP11-50E11.2, ST6GALNAC6, RIOX1, FDPSP7, CTB-75G16.1, TRIM17, RAET1G,
E2F4, PPP1R9B, LGALS9C, MYH7, FAM25G, RP11-453E17.3, RP11-697N18.3, FAM151A, CCDC150P1, MTHFD1P1, IGHG4, AC093724.2, RP11-23J9.7, OR5E1P, MTURN, RP11-170L3.4, LMO7DN, SMURF1, PER3, GOLM2, CTD-2331H12.5, SPDYE2B, CASP1P2, HIF1A, SPTLC1,
PCBP2, RP11-27I1.4, KLRC4-KLRK1, LDHAL6B, CD101, KRT8P47, RBBP4P2, CLCA4, RASGRP1, SYT14P1, RP11-522B15.6, CLCA3P, ZNF729, DNM1P51, HSD3BP5, RNASE7, SLC28A3, FAM25A, MOB1A, AL135791.1, SPINK7, CALML3, MAL2, AF011889.5, RP11-100G15.12,
ZBTB45P1, MT1X, BMS1P2, VPS13A, PHB1P9, RP11-49K24.5, SVIL, C3orf80, CPO, ADH1A, C8B, MED13L, CDC42EP3, RP11-848G14.2, YTHDF3, RP11-495P10.10, IGHJ4, CTC-527H23.1, H2BC14, IGKV3OR2-268, RAB1B, ORM1, KRT3, CDRT15, CPSF1P1,
GCSHP3, MTOR, AC018755.18, ABTB3, NKD1, DOCK9, F11, HCG22, ADH1B, IGHJ3, FAM25BP, CBR3, REP15, H3C2, ENPP7P4, TTN, IGKJ5, BMS1P3, ADAM21, TUBA3D, RP11-403F21.4, EIF4BP2, UNC13B, IGHGP, SKOR1,
PRSS51, RPL13P4, ZNF337, SAA1, XXBAC-BPG181B23.6, IFNWP19, ZNF101P2, RAB11FIP1P1, AC010547.9, ZNF705EP, GS1-259H13.13, XIRP1, UBE2L2, CTD-2575K13.6, CSPG4P10, SORT1, CCM2L, BAHD1, PAX9, ERAP1, CICP16, ACSM5, PCBP2P1, SERTM2, RP11-748H22.1,
FAM25C, RP11-119D9.4, CLSTN2, DDIT4L, GPD1L, IGKJ4, RP11-236F9.2, CDRT15P1, SPDYE18, CYP27B1, RP11-475I24.9, HNRNPA1P7, FAM91A3P, SNX18P3, RP11-55J15.2, MAX, HCG4P7, FGL1, CHRM1, RP11-346M5.1, CTD-2547E10.6, HPD, SNX18P26, ZBTB1, ANKRD20A17P

Transcription factor: HIVEP2 (HIVEP zinc finger 2)
